Organism: Homo sapiens
Source: miEAA, miRBase Seed family mature

microRNAs (1):
- hsa-miR-6732-5p

microRNA set: AGGGGGU
